adenosine to inosine editing
Rattus norvegicus, Gene Ontology annotations

The conversion of an adenosine residue to inosine in an RNA molecule by deamination.

Identifier: GO:0006382
Parent terms: is a base conversion or substitution editing
Child terms with annotated genes: tRNA wobble adenosine to inosine editing (1)
Aspect: biological process
Evidence codes: IBA biological aspect of ancestor; IDA direct assay; IEA electronic annotation; ISO sequence orthology; ISS sequence or structural similarity

Genes annotated directly (5):
- Adad2 (adenosine deaminase domain containing 2): involved in, IBA
- Adar (adenosine deaminase, RNA-specific): acts upstream of or within, ISO | involved in, ISS; IBA; ISO
- Adad1 (adenosine deaminase domain containing 1): involved in, IBA
- Adarb2 (adenosine deaminase RNA specific B2): involved in, IBA; IEA
- Adarb1 (adenosine deaminase, RNA-specific, B1): acts upstream of or within, ISO | involved in, IDA PMID:8559253; ISS; IBA; IEA; 1 more

Further genes annotated to more specific terms (1):
Adat3
